# MyD88:MAL(TIRAP) cascade initiated on plasma membrane

Organism: Rattus norvegicus
Source: Reactome, Enrichment Map gene sets
Note: members projected from human orthologs

Genes (77):
- Usp14 (ubiquitin specific peptidase 14)
- Peli3 (pellino E3 ubiquitin protein ligase family member 3)
- Nod2 (nucleotide-binding oligomerization domain containing 2)
- Map2k7 (mitogen activated protein kinase kinase 7)
- Chuk (component of inhibitor of nuclear factor kappa B kinase complex)
- Traf2 (Tnf receptor-associated factor 2)
- Ikbkg (inhibitor of nuclear factor kappa B kinase regulatory subunit gamma)
- Ubbl1 (ubiquitin B like 1)
- Map2k6 (mitogen-activated protein kinase kinase 6)
- Rps6ka3 (ribosomal protein S6 kinase A3)
- Rps6ka2 (ribosomal protein S6 kinase A2)
- Nlrc5 (NLR family, CARD domain containing 5)
- Mapk14 (mitogen activated protein kinase 14)
- Hmgb1l1 (high mobility group box 1 like 1)
- Dusp6 (dual specificity phosphatase 6)
- Tab3 (TGF-beta activated kinase 1 (MAP3K7) binding protein 3)
- Ppp2r1a (protein phosphatase 2 scaffold subunit A alpha)
- Nkiras2 (NFKB inhibitor interacting Ras-like 2)
- Ppp2cb (protein phosphatase 2 catalytic subunit beta)
- Atf2 (activating transcription factor 2)
- Ube2v1l1 (ubiquitin conjugating enzyme E2 V1 like 1)
- Mapkapk2 (MAPK activated protein kinase 2)
- Vrk3 (VRK serine/threonine kinase 3)
- Hmgb1 (high mobility group box 1)
- Ikbkb (inhibitor of nuclear factor kappa B kinase subunit beta)
- Nfkbia (NFKB inhibitor alpha)
- Rps6ka5 (ribosomal protein S6 kinase A5)
- Map3k7 (mitogen activated protein kinase kinase kinase 7)
- Mapk11 (mitogen-activated protein kinase 11)
- Ecsit (ECSIT signaling integrator)
- Hmgb1l2 (high mobility group box 1 like 2)
- Tirap (TIR domain containing adaptor protein)
- N4bp1 (Nedd4 binding protein 1)
- Dusp4 (dual specificity phosphatase 4)
- Rela (RELA proto-oncogene, NF-kB subunit)
- Mapk10 (mitogen activated protein kinase 10)
- Mapk7 (mitogen-activated protein kinase 7)
- Nkiras1 (NFKB inhibitor interacting Ras-like 1)
- Dusp7 (dual specificity phosphatase 7)
- Mapk8 (mitogen-activated protein kinase 8)
- Rps6ka1 (ribosomal protein S6 kinase A1)
- App (amyloid beta precursor protein)
- Nfkbib (NFKB inhibitor beta)
- Ppp2r5d (protein phosphatase 2, regulatory subunit B', delta)
- Nlrx1 (NLR family member X1)
- Ager (advanced glycosylation end product-specific receptor)
- Mapk3 (mitogen activated protein kinase 3)
- Map3k1 (mitogen-activated protein kinase kinase kinase 1)
- LOC134483981 (high mobility group protein B1-like)
- Irak2 (interleukin-1 receptor-associated kinase 2)
- Ubc (ubiquitin C)
- Rps27a (ribosomal protein S27a)
- Tab2 (TGF-beta activated kinase 1/MAP3K7 binding protein 2)
- Map2k4 (mitogen activated protein kinase kinase 4)
- Casp8 (caspase 8)
- Traf6 (TNF receptor associated factor 6)
- Dusp3 (dual specificity phosphatase 3)
- Nod1 (nucleotide-binding oligomerization domain containing 1)
- Map2k3 (mitogen activated protein kinase kinase 3)
- Ppp2ca (protein phosphatase 2 catalytic subunit alpha)
- Mapk9 (mitogen-activated protein kinase 9)
- Nfkb2 (nuclear factor kappa B subunit 2)
- Usp18 (ubiquitin specific peptidase 18)
- Peli1 (pellino E3 ubiquitin protein ligase 1)
- Peli2 (pellino E3 ubiquitin protein ligase family member 2)
- Mapkapk3 (MAPK activated protein kinase 3)
- Lrrc14 (leucine rich repeat containing 14)
- Mapk1 (mitogen activated protein kinase 1)
- S100b (S100 calcium binding protein B)
- Ubb (ubiquitin B)
- Irak1 (interleukin-1 receptor-associated kinase 1)
- Ppp2r1b (protein phosphatase 2 scaffold subunit A beta)
- Atf1 (activating transcription factor 1)
- Tab1 (TGF-beta activated kinase 1/MAP3K7 binding protein 1)
- Jun (Jun proto-oncogene, AP-1 transcription factor subunit)
- Ripk2 (receptor-interacting serine-threonine kinase 2)
- Fos (Fos proto-oncogene, AP-1 transcription factor subunit)

Identifier: R-RNO-166058.1
